Organism: Homo sapiens
Source: miEAA, miRTarBase mature

microRNAs (3):
hsa-miR-17-3p hsa-miR-30c-5p hsa-miR-744-5p

microRNA set: SNAPC4
